Organism: Mus musculus
Source: Gene Ontology annotations
Aspect: molecular function
Evidence codes: IBA biological aspect of ancestor; IDA direct assay; IEA electronic annotation; IMP mutant phenotype; ISO sequence orthology; ISS sequence or structural similarity

Genes annotated directly (3):
- Mdh1: enables, IDA (occurs in cytosol) PMID:5770240; IMP PMID:7698769; IEA; ISS; 2 more
- Mdh1b: enables, IBA
- Mdh2: enables, IDA PMID:1203052; IDA PMID:24134846; IDA PMID:5496232; IDA (occurs in mitochondrial matrix) PMID:5496232; 3 more

GO term: L-malate dehydrogenase (NAD+) activity
Catalysis of the reaction: (S)-malate + NAD+ = oxaloacetate + NADH + H+.
Identifier: GO:0030060
Synonyms: NAD-L-malate dehydrogenase activity
Parent terms: is a malate dehydrogenase activity; is a oxidoreductase activity, acting on the CH-OH group of donors, NAD or NADP as acceptor
